Organism: Homo sapiens
Source: Harmonizome dataset Pathway Commons Protein-Protein Interactions
Set type: interacting protein
Association: protein-protein associations from low-throughput or high-throughput protein-protein interaction data
Measurement: association by data aggregation

Genes (649):
ABI1 ABI2 ACTA2 ACTB ACTBL2 ACTG1 ACTG2 ACTR2 ACTR3 ADAP1 ADAR AFDN AGAP2 AGER AIFM1 AKT1 AKT2 AKT3 ALDOA ALYREF AMBP ANGPT1 ANGPT2 ANGPT4 ANXA2
AP1M2 APC APLP2 APPL1 ARAP1 ARAP3 ARF1 ARF6 ARHGAP12 ARHGAP20 ARHGEF1 ARHGEF4 ARPC1A ARPC2 ARPC3 ARPC4 ARPC5 ASAP1 ASAP2 ATP1A1 ATP1A3 ATP5F1B ATP5IF1 ATR ATXN2L
B2M BAIAP2 BASP1 BCAR1 BCR BLK BRK1 BTK CALM1 CALR CANX CBL CBLB CCT5 CD247 CD28 CD2AP CD3G CD40 CD79A CD79B CD80 CD86 CDC37 CDC42
CDH1 CDH2 CEP43 CFL1 CKB CNTRL CPSF1 CPSF6 CRADD CRK CSF2RB CSK CSRP1 CTNNA1 CTNNB1 CTNND1 CTTN CUX1 CXCL12 CXCR1 CXCR2 CXCR4 CYFIP2 CYTH1 CYTH2
CYTH3 DAPP1 DCC DDX17 DDX3X DDX3Y DDX5 DGKZ DHX15 DHX30 DHX9 DIAPH1 DLG1 DNAJA1 DNAJB11 DNAJB6 DNM1 DNM2 DNM3 DOCK4 DOCK5 DOK1 EEF1A1 EEF1A1P5 EEF1A2
EEF2 EFNA1 EFNB1 EFNB2 EFNB3 EGF EGFR EIF5A EIF5A2 EIF5AL1 ELAVL1 ELMO2 ENO1 ENY2 EPHA2 EPHB1 EPHB2 EPHB3 EPHB4 EPS15L1 EPS8 ERBB2 ERBB3 ERBB4 ERH
ERRFI1 ESR1 F11R FAS FASLG FAU FBL FCER1A FCER1G FCGR1A FCGR2A FCGR3A FES FGD6 FGF1 FGF10 FGF16 FGF17 FGF18 FGF19 FGF2 FGF20 FGF22 FGF23 FGF3
FGF4 FGF5 FGF6 FGF7 FGF8 FGF9 FGFR1 FGFR1OP2 FGFR2 FGFR3 FGFR4 FGR FLNB FLT1 FLT4 FRS2 FTL FUS FYN GAB1 GAB2 GABRB1 GAPDH GAREM1 GAREM2
GDNF GFRA1 GIT1 GNAQ GNB1 GNB2 GNB3 GNB4 GNG10 GNG12 GNG2 GNG3 GNG4 GNG5 GNG7 GNG8 GRAP2 GRB2 GRB7 GRIN2B GSN H1-1 H1-6 H2AC12 H2AC13
H2AC14 H2AC19 H2AC20 H2AC25 H2AC4 H2AC6 H2AC7 H2AJ H2BC11 H2BC12 H2BC12L H2BC13 H2BC14 H2BC15 H2BC17 H2BC18 H2BC21 H2BC26 H2BC3 H2BC5 H2BC7 H2BC9 H4C6 HACD3 HBEGF
HCK HGF HGS HLA-A HLA-B HNRNPA0 HNRNPA1 HNRNPA1L2 HNRNPA2B1 HNRNPA3 HNRNPAB HNRNPC HNRNPD HNRNPDL HNRNPF HNRNPH1 HNRNPH2 HNRNPH3 HNRNPK HNRNPL HNRNPR HNRNPU HNRNPUL1 HRAS HRNR
HSP90AA1 HSP90AB1 HSPA5 HSPD1 HUNK IFNG IFNGR1 IGF1 IGF1R IGF2BP1 IGF2BP2 IGF2BP3 IGHE IGHG1 IGHG2 IGHG3 IGHG4 IGKC IGKV1-5 IGKV4-1 IGLC1 IGLC2 IGLC3 IGLC6 IL10
IL10RA IL10RB IL11 IL11RA IL12B IL12RB1 IL12RB2 IL13 IL13RA1 IL13RA2 IL15 IL15RA IL17A IL17F IL18 IL1A IL2 IL20RA IL21 IL23A IL23R IL2RA IL2RB IL2RG IL3
IL3RA IL4 IL4R IL5 IL5RA IL6 IL6R IL6ST IL7 IL9 ILF2 ILF3 INPPL1 INS INSR IRS1 IRS2 IRS4 ITGA6 ITGAV ITGB3 ITGB4 ITIH1 ITK JAK1
JAK2 JAK3 JUP KDR KHDRBS1 KIRREL1 KIT KITLG KL KLB KRAS LAT LAT2 LCK LCP2 LDHB LGALS3BP LRPPRC LRRFIP1 LYN MAP2K1 MAP2K2 MAP4K3 MAP4K5 MARCKS
MASP1 MATR3 MDH2 MET MIF MOV10 MRAS MRPL12 MRPS14 MRPS17 MRPS18B MRPS22 MRPS23 MRPS25 MRPS26 MRPS27 MRPS28 MRPS34 MS4A2 MTOR MYCBP MYH10 MYH14 MYH9 MYL6
MYO10 MYO18A MYO1C NBPF8 NCK1 NCKAP1 NCKIPSD NECTIN3 NEDD9 NEFH NFKB1 NGF NGFR NHERF1 NHERF2 NISCH NKRF NOTCH1 NPHS1 NPHS2 NPM1 NRAS NRG1 NRG2 NTN1
NTN3 NTN4 NTNG1 NTNG2 NTRK1 ODR4 PABPC1 PABPC4 PABPN1 PAICS PCBP1 PCBP2 PCBP3 PCID2 PDE4D PDGFA PDGFB PDGFC PDGFD PDGFRA PDGFRB PDPK1 PELP1 PFN1 PGAM1
PGAM2 PGAM4 PGF PGK1 PHLDA1 PIK3AP1 PIK3C2B PIK3CB PIK3CG PIK3R1 PIK3R2 PIK3R3 PIK3R6 PLCG1 PLCG2 PON2 POTEKP PPIA PPM1B PPP1CA PPP1CB PPP1CC PPP5C PRDX6 PRKCA
PRKCB PRKCD PRKCE PRKCG PRKCH PRKCI PRKCQ PRKCZ PRKD1 PRKD2 PRKD3 PRKRA PSTPIP2 PTBP1 PTCD3 PTEN PTK2 PTK2B PTMA PTPN1 PTPN11 PTPN12 PTPN18 PTPN6 PTPRJ
PXN RAC1 RADIL RAE1 RALY RAP1A RAP1B RASD2 RASGRP3 RBBP6 RBMX RELA RET RHOA RHOB RHOC RIPK1 RPL22 RPL23 RPL28 RPLP0 RPLP0P6 RPLP1 RPS10 RPS11
RPS12 RPS18 RPS2 RPS20 RPS24 RPS3 RPS4X RPS5 RPS6KB1 RPSA RRAS RRAS2 RTCB RTRAF RUVBL1 RUVBL2 S100A10 SDC1 SDC2 SDC3 SDC4 SEMG1 SEMG2 SGK1 SGMS1
SH2D5 SH3KBP1 SH3PXD2A SH3PXD2B SHANK3 SHC1 SIRPA SLAIN2 SLC25A13 SLC25A3 SLC25A31 SLC25A4 SLC25A5 SLC25A6 SMAD2 SMAD3 SMPD1 SNRPD3 SNRPF SNX18 SOS1 SOS2 SPINDOC SPRY1 SPRY2
SPRY3 SPRY4 SPTA1 SQSTM1 SRC SSR1 STAMBP STAT1 STAT3 STAU1 SYK SYNCRIP SYNJ1 TAB1 TAF15 TEC TEK TICAM1 TIMM50 TNFRSF1A TNFSF10 TPI1 TPM1 TRADD TRAF2
TRIM21 TRIM24 TRPV1 TSG101 TTYH2 TUBA1A TUBA1C TUBA4A TUBB TUBB4B TUFM TXK TYK2 UBC UBTF UFD1 UGCG UNC5B UPF1 VARS2 VAV1 VAV2 VAV3 VEGFA VEGFC
VEGFD WAS WASF1 WASF2 WASF3 WASL WDR44 WDR5 WDR6 WDR77 WIPF1 WIPF2 WIPF3 XRN2 YBX1 YBX3 YES1 YWHAB YWHAE YWHAG YWHAH YWHAQ YWHAZ ZMYM2

Gene set: PIK3CA
phosphatidylinositol-4,5-bisphosphate 3-kinase, catalytic subunit alpha. Phosphatidylinositol 3-kinase is composed of an 85 kDa regulatory subunit and a 110 kDa catalytic subunit. The protein encoded by this gene represents the catalytic subunit, which uses ATP to phosphorylate PtdIns, PtdIns4P and PtdIns(4,5)P2. This gene has been found to be oncogenic and has been implicated in cervical cancers. [provided by RefSeq, Jul 2008] (NCBI Entrez Gene Database, 5290)
Link: http://www.ncbi.nlm.nih.gov/gene/5290
